MULTIPLE SYSTEM ATROPHY
Homo sapiens, Enrichr library GWAS Catalog 2025

Set type: genes mapped to variants associated with a trait
Resource: https://www.ebi.ac.uk/gwas

Genes (20):
ASB1, CARD6, CDH4, CRHR1, EBF2, EDN1, ELOVL7, FBN2, FBXO47, FOXL1, LMX1B, LOXL4, MAPT, MDGA2, RREB1, SLC28A3, THSD7B, USP31, WNT3, XDH
